snRNA transcription by RNA polymerase II
Xenopus laevis, Gene Ontology annotations

The synthesis of small nuclear RNA (snRNA) from a DNA template by RNA Polymerase II (Pol II), originating at a Pol II promoter.

Identifier: GO:0042795
Synonyms: snRNA transcription from Pol II promoter; snRNA transcription from RNA polymerase II promoter
Parent terms: is a transcription by RNA polymerase II; is a snRNA transcription
Aspect: biological process
Evidence codes: IEA electronic annotation

Genes annotated directly (1):
- ell2.L (elongation factor, RNA polymerase II 2 L homeolog): acts upstream of or within, IEA
